Oryctolagus cuniculus: curated Gene Ontology annotations (part 7 of 15)
Source: UniProt-GOA
Evidence codes: EXP inferred from experiment; IC inferred by curator; IDA direct assay; IMP mutant phenotype; IPI physical interaction; ISS sequence or structural similarity; NAS non-traceable author statement; ND no data; TAS traceable author statement

oxidoreductase activity, acting on paired donors, with incorporation or reduction of molecular oxygen, reduced flavin or flavoprotein as one donor, and incorporation of one atom of oxygen (molecular function, GO:0016712)
- CYP1A1: enables, ISS
- CYP4B1: enables, IDA PMID:9675139; enables, IDA PMID:31801692; enables, IDA PMID:28167536
- CYP2E1: enables, ISS
- CYP1A2: enables, ISS

oxygen binding (molecular function, GO:0019825)
- NGB: enables, ISS
- ALB: contributes to, ISS

oxygen carrier activity (molecular function, GO:0005344)
- MB: enables, ISS

oxysterol binding (molecular function, GO:0008142)
- VDAC2: enables, ISS
- CAV1: enables, ISS
- EPHX1: enables, ISS
- VDAC1: enables, ISS

palmitoyl-(protein) hydrolase activity (molecular function, GO:0008474)
- LYPLA1: enables, ISS

pattern recognition receptor activity (molecular function, GO:0038187)
- NOD2: enables, ISS

pentose transmembrane transporter activity (molecular function, GO:0015146)
- SLC5A1: enables, IDA (has input L-xylose; has input D-xylose) PMID:7537337

peptidase activity (molecular function, GO:0008233)
- ACE: enables, IDA PMID:2554881
- CAPN1: enables, ISS
- CAPN3: enables, ISS
- MMP1 (Interstitial collagenase): enables, ISS
- MMP3: enables, ISS
- MMP9: enables, ISS

peptide antigen binding (molecular function, GO:0042605)
- SLC7A8: enables, IPI with UniProtKB:P08195 PMID:10631289
- SLC7A9: enables, IPI with UniProtKB:P08195 PMID:10506149
- SLC7A5: enables, IPI with UniProtKB:Q7YQK3 PMID:16125134

peptide binding (molecular function, GO:0042277)
- MME: enables, ISS
- APOE: enables, IPI with UniProtKB:P05067-PRO_0000000093 (occurs in low-density lipoprotein particle; occurs in intermediate-density lipoprotein particle; occurs in very-low-density lipoprotein particle) PMID:9211985
- APOA1: enables, IPI with UniProtKB:P05067-PRO_0000000093 (occurs in high-density lipoprotein particle) PMID:9211985

peptide hormone binding (molecular function, GO:0017046)
- GHR: enables, IPI with UniProtKB:P01241 PMID:2825030

peptide hormone receptor binding (molecular function, GO:0051428)
- PTHLH: enables, ISS

peptide:proton symporter activity (molecular function, GO:0015333)
- SLC15A2: enables, ISS
- SLC15A1: enables, IDA PMID:8139693; enables, IDA PMID:9051570; enables, IDA PMID:12082113

peptidyl-cysteine S-nitrosylase activity (molecular function, GO:0035605)
- GAPDH: enables, ISS

peptidyl-dipeptidase activity (molecular function, GO:0008241)
- ACE: enables, EXP PMID:7902354; enables, ISS

peptidyl-prolyl cis-trans isomerase activity (molecular function, GO:0003755)
- FKBP1A: enables, ISS
- PPIA: enables, ISS
- FKBP4: enables, ISS
- PPIB: enables, ISS
- PTPA: enables, EXP PMID:16380387

peroxidase activity (molecular function, GO:0004601)
- MB: enables, ISS

phenylserine aldolase activity (molecular function, GO:0050179)
- SHMT1: enables, ISS

phlorizin hydrolase activity (molecular function, GO:0140749)
- LCT: enables, ISS

phosphatase activator activity (molecular function, GO:0019211)
- BMP2: enables, ISS

phosphatase activity (molecular function, GO:0016791)
- PPP1CB: enables, ISS
- PPP1CA: enables, ISS
- Q28613: enables, IMP PMID:19403647
- ACP3: enables, ISS

phosphatase binding (molecular function, GO:0019902)
- MAGI2: enables, ISS

phosphatidate cytidylyltransferase activity (molecular function, GO:0004605)
- CDS1: enables, ISS

phosphatidic acid binding (molecular function, GO:0070300)
- JPH2: enables, ISS

phosphatidylcholine binding (molecular function, GO:0031210)
- RPE65: enables, ISS
- VDAC2: enables, ISS
- PITPNA: enables, ISS

phosphatidylcholine lysophospholipase A1 activity (molecular function, GO:0004622)
- PNPLA8: enables, ISS
- PLA2G4A: enables, ISS
- PLB1: enables, ISS
- LYPLA1: enables, ISS
- LIPC: enables, ISS

phosphatidylcholine transfer activity (molecular function, GO:0120019)
- SCP2: enables, ISS
- PITPNA: enables, ISS

phosphatidylcholine-sterol O-acyltransferase activity (molecular function, GO:0004607)
- LCAT: enables, EXP PMID:8820107; enables, ISS

phosphatidylinositol 3-kinase binding (molecular function, GO:0043548)
- TYRO3: enables, ISS

phosphatidylinositol binding (molecular function, GO:0035091)
- Trpv1: enables, ISS
- SLC9A3: enables, IDA PMID:20736165; enables, ISS
- PITPNA: enables, ISS
- RAG2: enables, ISS

phosphatidylinositol transfer activity (molecular function, GO:0008526)
- PITPNA: enables, ISS

phosphatidylinositol-3,4,5-trisphosphate binding (molecular function, GO:0005547)
- JPH2: enables, ISS
- OGT: enables, ISS
- MYO1B: enables, ISS
- RAG2: enables, ISS

phosphatidylinositol-3,4-bisphosphate binding (molecular function, GO:0043325)
- RAG2: enables, ISS

phosphatidylinositol-3,5-bisphosphate binding (molecular function, GO:0080025)
- JPH2: enables, ISS
- RAG2: enables, ISS

phosphatidylinositol-3-phosphate binding (molecular function, GO:0032266)
- JPH2: enables, ISS
- PLA2G4A: enables, ISS

phosphatidylinositol-3-phosphate phosphatase activity (molecular function, GO:0004438)
- MTMR1: enables, ISS

phosphatidylinositol-4,5-bisphosphate binding (molecular function, GO:0005546)
- KCNQ1: enables, ISS
- JPH2: enables, ISS
- MYO1B: enables, ISS
- KCNJ2: enables, ISS
- RAG2: enables, ISS
- ALOX15: enables, ISS

phosphatidylinositol-4,5-bisphosphate phospholipase C activity (molecular function, GO:0004435)
- PLCB1 (Phosphoinositide phospholipase C): enables, ISS
- PLCG2: enables, ISS

phosphatidylinositol-4-phosphate binding (molecular function, GO:0070273)
- OSBP: enables, ISS
- JPH2: enables, ISS
- PLA2G4A: enables, ISS

phosphatidylinositol-5-phosphate binding (molecular function, GO:0010314)
- JPH2: enables, ISS
- PLA2G4A: enables, ISS

phosphatidylserine binding (molecular function, GO:0001786)
- RPE65: enables, ISS
- JPH2: enables, ISS
- TRIM72: enables, ISS

phosphatidylserine floppase activity (molecular function, GO:0090556)
- ATP11B: enables, ISS

phosphoglucomutase activity (molecular function, GO:0004614)
- PGM1: enables, IDA PMID:1328221; enables, ISS

phospholipase D activator activity (molecular function, GO:1990583)
- ARL1: enables, ISS

phospholipase activator activity (molecular function, GO:0016004)
- LOC100348776: enables, ISS

phospholipase binding (molecular function, GO:0043274)
- PLA2R1: enables, ISS

phospholipid binding (molecular function, GO:0005543)
- F3: enables, ISS

phospholipid-hydroperoxide glutathione peroxidase activity (molecular function, GO:0047066)
- GPX1: enables, ISS

phosphoprotein binding (molecular function, GO:0051219)
- HSP90AA1: enables, IPI with UniProtKB:G1TAF8 (occurs in brain; occurs in liver; occurs in oviduct; occurs in cytosol) PMID:8423808
- A0A0G2JH20 (Histidine kinase/HSP90-like ATPase domain-containing protein): enables, IPI with UniProtKB:G1TAF8 PMID:8423808

phosphoprotein phosphatase activity (molecular function, GO:0004721)
- PPP1CB: enables, IDA PMID:6245879
- PPM1A: enables, ISS
- PPP1CA: enables, IDA (has input UniProtKB:G1U4F6) PMID:17318175; enables, IDA (has input UniProtKB:P00489) PMID:11564868
- PTPA: contributes to, ISS

phosphopyruvate hydratase activity (molecular function, GO:0004634)
- ENO3 (Beta-enolase): enables, ISS; enables, IDA (part of muscle organ) PMID:7964722

phosphorylase kinase activity (molecular function, GO:0004689)
- PHKG1: enables, IDA PMID:4349654

platelet-activating factor acetyltransferase activity (molecular function, GO:0047179)
- LCAT: enables, ISS

platelet-derived growth factor receptor binding (molecular function, GO:0005161)
- VEGFA: enables, ISS
- PDGFA: enables, ISS

polyspecific organic cation:proton antiporter activity (molecular function, GO:0140968)
- SLC47A1: enables, IDA PMID:17442726

potassium channel activity (molecular function, GO:0005267)
- HCN4: enables, IDA PMID:10212270
- TMEM38A: enables, IDA PMID:17611541
- KCNK1: enables, ISS

potassium channel regulator activity (molecular function, GO:0015459)
- KCNE2: enables, ISS
- KCNE1: enables, ISS
- KCNAB1: enables, ISS

potassium ion binding (molecular function, GO:0030955)
- ATP4A: enables, ISS
- CASQ1: enables, EXP (has input ChEBI:29103) PMID:6480588; enables, IDA PMID:4472093; enables, IDA PMID:6480588

potassium ion leak channel activity (molecular function, GO:0022841)
- KCNK2: enables, ISS
- KCNK1: enables, ISS

potassium:chloride symporter activity (molecular function, GO:0015379)
- SLC12A4: enables, IDA (occurs in plasma membrane; has target start location external side of plasma membrane; has target end location cytoplasmic side of plasma membrane) PMID:12657561; enables, IDA PMID:8663127; enables, IDA PMID:10347194
- SLC12A7: enables, ISS

pre-mRNA binding (molecular function, GO:0036002)
- RBM4: enables, ISS
- SRSF6: enables, ISS

pre-mRNA intronic binding (molecular function, GO:0097157)
- RBM4: enables, ISS

pre-mRNA intronic pyrimidine-rich binding (molecular function, GO:0097158)
- RBM4: enables, ISS

proline-rich region binding (molecular function, GO:0070064)
- GHR: enables, IPI with UniProtKB:Q62120 PMID:17761766

promoter-specific chromatin binding (molecular function, GO:1990841)
- TP53: enables, ISS

propanoyl-CoA C-acyltransferase activity (molecular function, GO:0033814)
- SCP2: enables, ISS

propionyl-CoA C2-trimethyltridecanoyltransferase activity (molecular function, GO:0050632)
- SCP2: enables, ISS

prostaglandin E receptor activity (molecular function, GO:0004957)
- PTGER4 (Prostaglandin E2 receptor EP4 subtype): enables, ISS

prostaglandin E2 9-reductase activity (molecular function, GO:0050221)
- CBR1: enables, ISS

prostaglandin H2 endoperoxidase reductase activity (molecular function, GO:0036130)
- AKR1B1: enables, ISS

prostaglandin transmembrane transporter activity (molecular function, GO:0015132)
- SLC22A1: enables, ISS
- SLC22A2: enables, ISS
- SLC22A7: enables, ISS
- SLC22A6: enables, ISS

prostaglandin-D synthase activity (molecular function, GO:0004667)
- Q9N2C2: enables, ISS

prostaglandin-E synthase activity (molecular function, GO:0050220)
- PTGES3: enables, ISS

prostaglandin-endoperoxide synthase activity (molecular function, GO:0004666)
- PTGS2: enables, ISS
- PTGS1 (Prostaglandin G/H synthase 1): enables, ISS

protein N-acetylglucosaminyltransferase activity (molecular function, GO:0016262)
- MGAT1: enables, IDA PMID:1447191

protein O-acetylglucosaminyltransferase activity (molecular function, GO:0097363)
- OGT: enables, ISS

protein binding (molecular function, GO:0005515)
- CACNA2D1: enables, IPI with UniProtKB:P07293 PMID:26680202
- FKBP1A: enables, IPI with UniProtKB:P11716 PMID:25517095; enables, IPI with UniProtKB:P11716 PMID:27468892; enables, IPI with UniProtKB:P11716 PMID:9857007
- RYR3: enables, IPI with UniProtKB:Q9NZV5 PMID:18713863; enables, IPI with UniProtKB:P62942 PMID:10358090
- PKIA: enables, IPI with UniProtKB:Q9DBC7 PMID:32338601
- ATP4B: enables, IPI with UniProtKB:P27112 PMID:11909858
- PFKM: enables, IPI with UniProtKB:Q9HBG4 PMID:12649290; enables, IPI with UniProtKB:Q93050 PMID:12649290; enables, IPI with UniProtKB:Q9HBG4 PMID:18632794
- B6CAM1 (Calcium-transporting ATPase): enables, IPI with UniProtKB:P42532 PMID:23455422; enables, IPI with UniProtKB:P42532 PMID:23455424
- EIF2AK1: enables, IPI with UniProtKB:Q16543 PMID:11036079
- PODXL: enables, IPI with UniProtKB:Q8SQG9 PMID:11997330
- ACTA1: enables, IPI with UniProtKB:P79134 PMID:1423665; enables, IPI with UniProtKB:O00401 PMID:11231575; enables, IPI with UniProtKB:P50402 PMID:15328537
- CACNA1S: enables, IPI with UniProtKB:P19517 PMID:12946355; enables, IPI with UniProtKB:P19518 PMID:12946355; enables, IPI with UniProtKB:Q96RG2 PMID:21418524
- CACNB2: enables, IPI with UniProtKB:Q62720 PMID:28091657
- DAG1: enables, IPI with UniProtKB:Q9Z1M7 PMID:15210115; enables, IPI with UniProtKB:P25304 PMID:8205617; enables, IPI with UniProtKB:P11532 PMID:7592992
- NHERF1: enables, IPI with UniProtKB:O70293-1 PMID:10446210
- CCT6: enables, IPI with UniProtKB:Q9BUR4 PMID:25467444
- HRG: enables, IPI with UniProtKB:P00747 PMID:9102401; enables, IPI with UniProtKB:P04268 PMID:15269838
- SLC9A3: enables, IPI with UniProtKB:Q8HZQ5 PMID:16540524; enables, IPI with UniProtKB:O43865 PMID:18829453; enables, IPI with UniProtKB:Q86UT5 PMID:19088451
- PKM: enables, IPI with UniProtKB:P00563 PMID:10555970
- CKM: enables, IPI with UniProtKB:P11974 PMID:10555970
- ATP1B1: enables, IPI with UniProtKB:Q9N0Z6 PMID:19542013; enables, IPI with UniProtKB:P12864 (occurs in regular ventricular cardiac myocyte) PMID:19542013
- CACNG1: enables, IPI with UniProtKB:P07293 PMID:12946355; enables, IPI with UniProtKB:P07293 PMID:26680202
- ANXA11: enables, IPI with UniProtKB:P30801 PMID:9497364
- CSNK1A1: enables, IPI with UniProtKB:P27348 PMID:19860830; enables, IPI with UniProtKB:P31946 PMID:19860830; enables, IPI with UniProtKB:P61981 PMID:19860830
- RYR2: enables, IPI with UniProtKB:Q9NZV5 PMID:18713863; enables, IPI with UniProtKB:P62943 PMID:11237759; enables, IPI with UniProtKB:Q8HYX6 PMID:11237759
- SLC3A2: enables, IPI with UniProtKB:Q7YQK4 PMID:16125134
- PPP1CA: enables, IPI with UniProtKB:Q8TEC5 PMID:19945436; enables, IPI with UniProtKB:Q13224 PMID:19453375; enables, IPI with UniProtKB:O60927 PMID:9843442
- PLN: enables, IPI with UniProtKB:P42532 PMID:12032137; enables, IPI with UniProtKB:P04191-2 PMID:11526231
- MAP2K1: enables, IPI with UniProtKB:P15056 PMID:21441910; enables, IPI with UniProtKB:Q6VAB6-1 PMID:21441910
- FKBP4: enables, IPI with UniProtKB:O14832 PMID:10051602
- EEF1A2: enables, IPI with UniProtKB:P19174 PMID:17936057; enables, IPI with UniProtKB:Q06124 PMID:17936057
- Q04020 (Nebulin): enables, IPI with UniProtKB:Q86TC9 PMID:11309420; enables, IPI with UniProtKB:P17661 PMID:11309420
- ACTA2: enables, IPI with UniProtKB:P02774 PMID:12119014
- P01948 (Hemoglobin subunit alpha-1/2): enables, IPI with UniProtKB:P03129 PMID:12072504
- CACNA1A: enables, IPI with UniProtKB:P55040 PMID:20679232; enables, IPI with UniProtKB:P20650 PMID:15728831
- CA4: enables, IPI with UniProtKB:Q9Y6R1-1 PMID:14567693
- PFKP: enables, IPI with UniProtKB:Q9HBG4 PMID:18632794
- PAK2: enables, IPI with UniProtKB:Q6Y5D8 PMID:15471851; enables, IPI with UniProtKB:Q6Y5D8-1 (occurs in perinuclear region of cytoplasm) PMID:15471851
- ATP1A1: enables, IPI with UniProtKB:Q9TT37 PMID:19542013
- ATP2A1: enables, IPI with UniProtKB:P26678 PMID:19708671; enables, IPI with UniProtKB:P61015 PMID:11526231; enables, IPI with UniProtKB:P42532 PMID:9575189
- FKBP1B: enables, IPI with UniProtKB:P11716 PMID:9857007; enables, IPI with UniProtKB:P30957 PMID:11237759
- NHERF2 (Na(+)/H(+) exchange regulatory cofactor NHE-RF2): enables, IPI with UniProtKB:Q01814-1 (occurs in plasma membrane) PMID:11786550; enables, IPI with UniProtKB:Q28645 PMID:11997330; enables, IPI with UniProtKB:Q01814-1 PMID:11786550
- EZR: enables, IPI with UniProtKB:P26432 PMID:16540524
- CYP2C2 (Cytochrome P450 2C2): enables, IPI with UniProtKB:O00264 (occurs in nuclear membrane; occurs in endoplasmic reticulum) PMID:21081644; enables, IPI with UniProtKB:O15503 PMID:21081644; enables, IPI with UniProtKB:P16435 PMID:21081644
- EEF2: enables, IPI with UniProtKB:G1SW77 PMID:30355441
- GHR: enables, IPI with UniProtKB:P42230 PMID:17666591; enables, IPI with UniProtKB:P42232 PMID:17666591; enables, IPI with UniProtKB:P01241 PMID:2825030
- CACNB1: enables, IPI with UniProtKB:P07293 PMID:12946355; enables, IPI with UniProtKB:P07293 PMID:26680202
- TRDN (Triadin): enables, IPI with UniProtKB:P23327 PMID:24125847
- TRPC3 (Transient receptor ion channel domain-containing protein): enables, IPI with UniProtKB:Q9ET78 PMID:19277847
- GRB2 (Growth factor receptor-bound protein 2): enables, IPI with UniProtKB:Q28626 PMID:11551227
- SLN: enables, IPI with UniProtKB:B6CAM1 PMID:23455422; enables, IPI with UniProtKB:B6CAM1 PMID:23455424; enables, IPI with UniProtKB:P61015 PMID:12032137
- RYR1: enables, IPI with UniProtKB:P62943 PMID:25517095; enables, IPI with UniProtKB:P62943 PMID:27468892; enables, IPI with UniProtKB:Q9NZV5 PMID:18713863
- CACNA1B: enables, IPI with UniProtKB:P35922 PMID:24709664; enables, IPI with UniProtKB:P54287 PMID:16049174; enables, IPI with UniProtKB:P54283 PMID:16049174
- SNTA1 (Alpha-1-syntrophin): enables, IPI with UniProtKB:G1SR27 PMID:11551227
- CDK2 (Cyclin-dependent kinase 2): enables, IPI with UniProtKB:Q8WWL7 PMID:12185076
- GSK3B (Glycogen synthase kinase-3 beta): enables, IPI with UniProtKB:O15169 PMID:10481074
- CALCR: enables, IPI with UniProtKB:P01258 PMID:8940110; enables, IPI with UniProtKB:Q91157 PMID:8940110
- P02562: enables, IPI with UniProtKB:A7UMX5 PMID:16179973; enables, IPI with UniProtKB:P13505 PMID:16179973
- S100A6: enables, IPI with UniProtKB:P33477 PMID:9497364
- TNNI3 (Troponin I, cardiac muscle): enables, IPI with UniProtKB:Q96RG2 PMID:21418524
- EEF1A1: enables, IPI with UniProtKB:Q06124 PMID:17936057
- ALDOA: enables, IPI with UniProtKB:Q9Y5X1 PMID:20129922; enables, IPI with UniProtKB:P02489 PMID:12235146; enables, IPI with UniProtKB:P02511 PMID:12235146
- GAPDH: enables, IPI with UniProtKB:P61023 PMID:15312048; enables, IPI with UniProtKB:P02730 PMID:20980406
- CALR: enables, IPI with UniProtKB:P05067 PMID:23585889; enables, IPI with UniProtKB:P05067-PRO_0000000092 PMID:23585889; enables, IPI with UniProtKB:P05067-PRO_0000000093 PMID:23585889
- ATP4A: enables, IPI with UniProtKB:P18597 PMID:11909858
- CYP2C1 (Cytochrome P450 2C1): enables, IPI with UniProtKB:O15503 PMID:21081644
- CRTAP: enables, ISS
- P11500 (Heat shock protein HSP 90): enables, IPI with UniProtKB:Q16543 PMID:11036079
- PDZK1: enables, IPI with UniProtKB:Q8CIW6 PMID:16141316

protein dimerization activity (molecular function, GO:0046983)
- HSP90AB1: enables, ISS

protein disulfide isomerase activity (molecular function, GO:0003756)
- P4HB: enables, ISS

protein domain specific binding (molecular function, GO:0019904)
- ACTA1: enables, IPI with UniProtKB:P26645 PMID:15640140

protein heterodimerization activity (molecular function, GO:0046982)
- KCNB1: enables, ISS
- KCNB2: enables, ISS
- ADRA1A: enables, ISS
- P4HB: enables, ISS
- Q7YSE5: enables, ISS
- SLC3A2: enables, IDA PMID:12614332
- TPM1: enables, ISS
- KCNK1: enables, ISS
- AHR: enables, ISS
- PPP2CA: enables, ISS
- ARNT: enables, ISS
- TPM2: enables, ISS

protein homodimerization activity (molecular function, GO:0042803)
- EIF2AK1: enables, ISS
- GYG1: enables, ISS
- Q6T7C3: enables, ISS
- AGXT: enables, ISS
- LCT: enables, ISS
- CBS: enables, ISS
- PLN: enables, ISS
- ACOX2: enables, ISS
- CD247: enables, ISS
- AOX1: enables, ISS
- TPM1: enables, ISS
- PTPRO: enables, ISS
- TPD52: enables, ISS
- APOE: enables, IPI with UniProtKB:P18287 (occurs in low-density lipoprotein particle; occurs in intermediate-density lipoprotein particle; occurs in very-low-density lipoprotein particle) PMID:9211985
- TPI1: enables, ISS
- APOA1: enables, ISS
- MMAA: enables, ISS
- ANG: enables, ISS
- ACTN1: enables, ISS
- TGFB2: enables, ISS
- DNM1L: enables, ISS
- Ugt1a4: enables, ISS
- CRYAB: enables, ISS
- AHR: enables, ISS
- Q28613: enables, ISS
- NRF1: enables, ISS
- RAG1: enables, ISS
- CRYL1: enables, IPI with UniProtKB:P14755 PMID:15809331
- ARNT: enables, ISS
- CASQ1: enables, IDA PMID:9628486
- PDGFA: enables, ISS
- TPM2: enables, ISS

protein kinase A catalytic subunit binding (molecular function, GO:0034236)
- PKIA: enables, IPI with UniProtKB:P00517 PMID:2040607

protein kinase activator activity (molecular function, GO:0030295)
- MT3: enables, ISS

protein kinase activity (molecular function, GO:0004672)
- LOC100348776: enables, ISS
- PRKACB: enables, IDA PMID:10807923; enables, IDA PMID:6245879
- CSNK1A1: enables, ISS
- CSNK1D: enables, ISS
- RPS6KB1: enables, ISS
- PRKCE: enables, ISS

protein kinase binding (molecular function, GO:0019901)
- GYS1: enables, IPI with UniProtKB:Q96RG2 PMID:16275910

protein phosphatase 1 binding (molecular function, GO:0008157)
- PPP1R2: enables, IPI with UniProtKB:P62139 PMID:10807923

protein phosphatase 2A binding (molecular function, GO:0051721)
- PTPA: enables, ISS

protein phosphatase 2B binding (molecular function, GO:0030346)
- SOD1: enables, ISS
- Q8HZM9: enables, ISS
- PPP3CB: enables, ISS

protein phosphatase activator activity (molecular function, GO:0072542)
- PPP1CA: enables, IDA PMID:10807923

protein phosphatase inhibitor activity (molecular function, GO:0004864)
- Q6X855 (G-substrate): enables, IDA PMID:10051666
- PPP1R1A: enables, IDA PMID:6245879
- PPP1R2: enables, IDA PMID:6245879; enables, IMP PMID:10807923

protein phosphatase regulator activity (molecular function, GO:0019888)
- PPP4R2: enables, ISS
- PPP2R2A: enables, ISS
- PPP2CA: enables, ISS
- PTPA: enables, ISS

protein sequestering activity (molecular function, GO:0140311)
- IMPACT: enables, ISS
- CLU: enables, ISS
- CD59: enables, ISS
- GABARAP: enables, ISS

protein serine kinase activity (molecular function, GO:0106310)
- EIF2AK1: enables, EXP PMID:3745199
- PRKCB: enables, ISS
- PAK2: enables, ISS
- ROCK1: enables, ISS
- CSNK1D: enables, ISS
- RPS6KB1: enables, ISS
- DYRK1A: enables, EXP PMID:11311120
- CSNK2A1: enables, ISS
- PRKCE: enables, ISS
- PRKCA: enables, ISS

protein serine/threonine kinase activity (molecular function, GO:0004674)
- EIF2AK1: enables, TAS
- PRKCZ: enables, ISS
- PRKCB: enables, ISS
- CSNK1A1: enables, ISS
- PAK2: enables, ISS; enables, TAS
- ROCK1: enables, ISS
- DYRK1A: enables, IDA PMID:11311120
- CSNK2A1: enables, ISS
- MAPKAPK2: enables, ISS

protein serine/threonine phosphatase activity (molecular function, GO:0004722)
- PPM1F: enables, ISS
- PPP2CB: enables, ISS
- PPP4C (Serine/threonine-protein phosphatase 4 catalytic subunit): enables, ISS
- PPP1CA: enables, IDA (has input UniProtKB:P83268) PMID:11564868; enables, ISS
- PPP5C: enables, EXP PMID:9000529; enables, ISS
- PPP2CA: enables, ISS

protein tyrosine kinase activity (molecular function, GO:0004713)
- PKM: enables, ISS
- DYRK1A: enables, EXP PMID:11311120
- TYRO3: enables, ISS

protein tyrosine phosphatase activator activity (molecular function, GO:0008160)
- PTPA: enables, ISS

protein tyrosine phosphatase activity (molecular function, GO:0004725)
- PTPRO: enables, ISS
- Q28613: enables, ISS

protein-containing complex binding (molecular function, GO:0044877)
- MYC: enables, ISS
- CRIPT: enables, ISS
- MLC1: enables, ISS

protein-disulfide reductase [NAD(P)H] activity (molecular function, GO:0047134)
- LOC100348124 (Phosphoglycerate kinase): enables, IDA PMID:11130727

protein-folding chaperone binding (molecular function, GO:0051087)
- SOD1: enables, ISS
- GNB5: enables, ISS
- FGB: enables, ISS

protein-glutamine gamma-glutamyltransferase activity (molecular function, GO:0003810)
- TGM1: enables, ISS

protein-macromolecule adaptor activity (molecular function, GO:0030674)
- SLMAP: enables, ISS
- CD247: enables, ISS
- CD3E: enables, ISS

proton channel activity (molecular function, GO:0015252)
- MT-ATP6: enables, ISS

purine ribonucleotide binding (molecular function, GO:0032555)
- UCP1: enables, ISS

putrescine oxidase activity (molecular function, GO:0050232)
- AOC1: enables, IDA (has input metronidazole) PMID:7626074; enables, ISS

putrescine transmembrane transporter activity (molecular function, GO:0015489)
- SLC22A1: enables, ISS
- SLC22A2: enables, ISS
- SLC47A1: enables, ISS

pyridoxal phosphate binding (molecular function, GO:0030170)
- SHMT2: enables, ISS
- CBS: enables, ISS
- SHMT1: enables, ISS
- ALB: enables, ISS

pyrimidine- and adenosine-specific:sodium symporter activity (molecular function, GO:0015389)
- SLC28A1: enables, IDA PMID:11028933

pyruvate kinase activity (molecular function, GO:0004743)
- PKM: enables, ISS

quaternary ammonium group transmembrane transporter activity (molecular function, GO:0015651)
- SLC22A1: enables, ISS

racemase and epimerase activity, acting on carbohydrates and derivatives (molecular function, GO:0016857)
- GPI: enables, IDA PMID:8381960

receptor decoy activity (molecular function, GO:0140319)
- CTLA4: enables, ISS

receptor ligand activity (molecular function, GO:0048018)
- CD80: enables, ISS
- CD86: enables, ISS
- ZP3: enables, ISS
- ICAM5: enables, ISS
- VEGFA: enables, ISS
- IAPP: enables, ISS

receptor ligand inhibitor activity (molecular function, GO:0141069)
- HSP90AB1: enables, ISS

receptor signaling protein tyrosine kinase inhibitor activity (molecular function, GO:0030294)
- HYAL2: enables, ISS

retinal dehydrogenase (NAD+) activity (molecular function, GO:0001758)
- AKR1B1: enables, ISS
- ALDH1A1: enables, ISS

ribosome binding (molecular function, GO:0043022)
- SERBP1 (SERPINE1 mRNA-binding protein 1): enables, IDA PMID:30355441
- EIF2S1: enables, ISS
- SLFN14: enables, IDA PMID:25996083
- IFRD2 (Interferon-related developmental regulator 2): enables, IDA PMID:30355441

ryanodine-sensitive calcium-release channel activity (molecular function, GO:0005219)
- RYR3: enables, IDA PMID:10358090
- RYR2: enables, ISS
- RYR1: enables, IDA PMID:27662087; enables, IDA PMID:12732639; enables, IDA PMID:11274202
- Ryanodine 1 complex: enables, IDA PMID:12732639
- Ryanodine 3 complex: enables, IDA PMID:11353864

secondary active transmembrane transporter activity (molecular function, GO:0015291)
- SLC22A7: enables, ISS
- SLC22A6: enables, ISS

secretin receptor activity (molecular function, GO:0015055)
- SCTR: enables, ISS

selenocysteine-tRNA ligase activity (molecular function, GO:0098619)
- SARS1: enables, ISS

sequence-specific DNA binding (molecular function, GO:0043565)
- RAG1: enables, ISS
- ARNT: enables, ISS

sequence-specific double-stranded DNA binding (molecular function, GO:1990837)
- AHR: enables, ISS
- ARNT: enables, ISS

serine-tRNA ligase activity (molecular function, GO:0004828)
- SARS1: enables, ISS

serine-type endopeptidase activity (molecular function, GO:0004252)
- PROC: enables, ISS
- ACR: enables, ISS
- G1SQF0: enables, ISS
- CMA1: enables, ISS

serine-type endopeptidase inhibitor activity (molecular function, GO:0004867)
- SERPING1: enables, ISS

serine-type peptidase activity (molecular function, GO:0008236)
- ACR: enables, ISS
- HPN: enables, ISS

siRNA binding (molecular function, GO:0035197)
- AGO2: enables, ISS

signaling receptor activity (molecular function, GO:0038023)
- PLA2R1: enables, ISS
- BSG: enables, ISS

signaling receptor binding (molecular function, GO:0005102)
- Q2TIL1: enables, ISS
- HRG: enables, ISS (occurs in cell surface; has input heparan sulfate; occurs in endothelial cell)
- Q2LDA4: enables, ISS
- Q6T7C3: enables, ISS
- ANG: enables, ISS
- LBP: enables, IDA PMID:2477488
- TGFB2: enables, ISS

signaling receptor complex adaptor activity (molecular function, GO:0030159)
- MAGI2: enables, ISS

single-stranded DNA binding (molecular function, GO:0003697)
- LOC100358571: enables, ISS
- RAD51: enables, ISS
- SSBP1: enables, ISS
- HLTF: enables, ISS

sodium channel activity (molecular function, GO:0005272)
- KCNK1: enables, ISS
- SCNN1A: contributes to, ISS

sodium channel regulator activity (molecular function, GO:0017080)
- SCN1B: enables, ISS

sodium ion binding (molecular function, GO:0031402)
- CAPN3: enables, ISS

sodium ion transmembrane transporter activity (molecular function, GO:0015081)
- SCNN1A: contributes to, ISS

sodium:ammonium:chloride symporter activity (molecular function, GO:7770002)
- SLC12A1: enables, IDA (part of transepithelial ammonium transport) PMID:12657561

sodium:bicarbonate symporter activity (molecular function, GO:0008510)
- SLC4A4: enables, ISS; enables, IDA PMID:23324180
- SLC4A9: enables, ISS

sodium:dicarboxylate symporter activity (molecular function, GO:0017153)
- SLC13A2: enables, IDA PMID:28731330

sodium:phosphate symporter activity (molecular function, GO:0005436)
- SLC34A1: enables, IDA PMID:7733319; enables, ISS
- SLC17A1: enables, ISS

sodium:potassium:chloride symporter activity (molecular function, GO:0008511)
- SLC12A1: enables, ISS

sodium:proton antiporter activity (molecular function, GO:0015385)
- SLC9A3: enables, IDA PMID:20736165; enables, IDA PMID:19088451
- SLC9A2: enables, IDA PMID:9612213; enables, IDA PMID:7685025
- SLC9A1: enables, IDA PMID:8244988; enables, ISS

solute:inorganic anion antiporter activity (molecular function, GO:0005452)
- SLC22A6: enables, ISS

spermidine transmembrane transporter activity (molecular function, GO:0015606)
- SLC22A1: enables, ISS
- SLC22A2: enables, ISS

steroid binding (molecular function, GO:0005496)
- SERPINA6 (Corticosteroid-binding globulin): enables, ISS
- NR3C1: enables, ISS

steroid hormone binding (molecular function, GO:1990239)
- NR3C1: enables, ISS

sterol 12-alpha-hydroxylase activity (molecular function, GO:0008397)
- CYP8B1: enables, IDA PMID:1400444; enables, EXP PMID:8943286

sterol transfer activity (molecular function, GO:0120015)
- OSBP: enables, ISS

store-operated calcium channel activity (molecular function, GO:0015279)
- TRPC1: enables, ISS

structural constituent of bone (molecular function, GO:0008147)
- BGLAP: enables, ISS

structural constituent of chromatin (molecular function, GO:0030527)
- U3KMC4: enables, ISS
